Organism: Mus musculus
Source: Mouse Genome Informatics, Mammalian Phenotype annotations of single-gene genotypes

Genes whose perturbation gives this phenotype (4):
- cy (crinkly tail): cy/cy PMID:536693
- Dact1 (dishevelled-binding antagonist of beta-catenin 1): Dact1<tm1.1Bnrc>/Dact1<tm1.1Bnrc> PMID:19701191
- Gdf11 (growth differentiation factor 11): Gdf11<tm1Sjl>/Gdf11<tm1Sjl> PMID:30661984
- Wnt3a (WNT family member 3A): Wnt3a<vt>/Wnt3a<vt>

Phenotype: abnormal tailgut morphology
any structural anomaly of the extension of the hindgut of the primitive digestive tube of the embryo, caudal to the location of the anal opening
Identifier: MP:0008787
Synonyms: abnormal postanal gut morphology
Parent terms: is a abnormal digestive system development
